malate synthase activity
Mus musculus, Gene Ontology annotations

Catalysis of the reaction: acetyl-CoA + glyoxylate + H2O = (S)-malate + CoA + H+.

Identifier: GO:0004474
Parent terms: is a acyltransferase activity, acyl groups converted into alkyl on transfer
Aspect: molecular function
Evidence codes: IEA electronic annotation; ISO sequence orthology; ISS sequence or structural similarity

Genes annotated directly (1):
- Clybl (citrate lyase beta like): enables, IEA; ISS; ISO
